# ZNF132 (zinc finger protein 132)

Organism: Homo sapiens
Source: ChEA3 tissue library, innate immunity
Content: genes co-expressed with the factor in samples of this tissue

Co-expressed genes (300):
ZNF416, ZBTB9, ZNF17, M6PR, ZNF256, SMG8, FASTKD2, AC084219.2, MLH1, ZSWIM3, RP4-801G22.3, AC004920.2, HSF5, G3BP1, RP11-178L8.1, SNX12, CHUK, MTCH2, PLEKHB2, IGLV5-52, NAT1, SLC30A6, ZNF30, RPS5P7, ZNF600,
H3P41, ZNF57, METTL18, CTAGE7P, IGHV3OR16-13, ZNF727, EFR3A, VPS50, RPL7P53, FPGT, ZNF324B, RPL23AP61, KDM8, CHAC2, RP11-436J20.1, CR2, RPN1, ATP6V1A, GSKIP, PEX12, CH17-224D4.2, CHMP7, ACTR8, TAS2R15P, RPL12P30,
RP11-453E17.3, IGLV9-49, RPS3AP9, RP11-397D21.1, RIOK2, SLC71A2, RPS20P10, CCDC87, COPB1, PCYT1A, RPL38P4, ATG4A, IGLC6, SEC23B, RP11-147K6.1, PSMC2, OR3A2, RP11-221H10.2, FAM86JP, IGKV2-18, SSR3, IGLV3-22, GIN1, TMX2P1, COG2,
TM9SF2, ACOX1, IGHV3-41, RPL30P3, SDHD, GHITM, RP11-439K3.4, IGHV1-3, RPL23P10, ZNF137P, CYP2J2, ASB7, LRRIQ3, USO1, IGLV2-33, ESD, COPB2, RPL26P37, ZNF671, DAP3P2, ZNF324, IGKV2-4, RP11-1166P10.8, HADHB, ZNF597,
TRAV25, SLC6A6, RPL7P45, RP11-307P22.1, RP11-797J4.1, ACTR3, MRPL35, DARS2, TTC12, PUS3, IGLV2-18, MIPEP, EIF2S1, GPR15, RPL23AP16, AC096649.1, FASTKD1, HMGB1P30, RAB10, FTLP12, RPL23AP44, MGAT2, IGLJ7, IGLV8-61, ITCH,
RPS15AP32, KLK1, CYP27A1, MOB1A, RNF6, SETD3, MINPP1, RP1-232L24.2, ZFP3, SNX18P5, KRABD1, ANXA2, MDH1, SHLD2, ZFYVE26, IGHVIII-38-1, IGHV1-46, CTD-2302E22.1, IGHV1OR15-4, RP11-361C13.1, PLA2G7, ESYT1, PPIAP14, RP11-326L9.2, AMD1,
GTF2E1, OGDH, DENND4C, RP11-1180F24.3, ZSCAN32, ZNF519P4, VIPAS39, KHNYN, IGHV3-36, METTL13, AC002553.4, RP11-428L21.2, ESRRA, LA16C-360H6.2, DHX32, RPL31P35, IGLV3-19, AC114755.5, PDCD10, HOMEZ, POLG, RP5-1057J7.1, IGKV1D-39, FAM114A2, INTS5,
CMTM6, IGLV3-25, CTD-2161E19.1, ZNF845, HSPA8P9, SELENOF, ZNF227, SEL1L, IGLV7-43, ZNF502, ANXA7, ZNF805, UFSP1, MOGS, RP11-192M23.1, CTD-2503O16.3, BCRP5, MAGT1, ZNF816, LCN10, CHTF8, SNX1, PHF5A, DNAJC5B, DBIP1,
RP1-232L24.1, RNF13, TOMM70, TRAPPC4, PEX7, PRDX3, GS1-531I17.3, SLC30A5, SDCBP, RP11-216L13.16, UBE3C, AC103563.2, DDX11L8, MFSD8, SEC23IP, RP11-74B21.1, IGHV3-49, ZDHHC5, ABCD1P4, RP11-318G8.1, IGLJ2, SNRPEP2, SPDYE13, RPL36P18, RP11-291H24.1,
UQCRC2, RLN2, PDCD6IP, MUL1, FASTKD3, RPL12P32, IGHV1-2, PGD, RPL7AP71, GSR, AC096579.13, MTERF3, SLC35B3, IGKV1-5, RP11-10F11.4, ASAH1, ATL3, HIGD1A, IGKV2-40, KDM4D, CEPT1, ADSL, MRM1, CTD-2555K7.1, RP11-95I19.2,
RP11-520P18.1, FLII, IGKV5-2, GPR25, RP11-360D2.2, H3-7, IGHV5-51, LTAP1, ZNF543, VAMP7, GPN3P1, CD46, CCT4, LHFPL2, RP11-487E1.2, RP11-183C12.1, ZNF322P1, ICMT, IGLV2-8, SLC26A2, WDR81, RP11-463D19.2, PIK3R4, ATF6, TRAV12-1,
TRAV10, ZW10, NCEH1, OGFOD1, COPS4, RPL21P136, PHETA2, API5, ARPC5, ERAP1, NHEJ1, CTA-150C2.20, RP11-291O7.1, WASHC5, ARFGEF2, IGLC7, PRKAG1, IGLV10-54, GLRX2, EIF1AXP1, PEPD, IGLV4-69, RP11-232L2.1, NEU3, HCG22
